# asparaginase activity

Organism: Xenopus tropicalis
Source: Gene Ontology annotations
Aspect: molecular function
Evidence codes: IBA biological aspect of ancestor; IEA electronic annotation

Catalysis of the reaction: L-asparagine + H2O = L-aspartate + NH4+.

Genes annotated directly (3):
- aspg (asparaginase): enables, IEA; IBA
- asrgl1 (asparaginase like 1): enables, IEA; IBA
- LOC100486129 (isoaspartyl peptidase/L-asparaginase): enables, IEA

Identifier: GO:0004067
Parent terms: is a amidase activity
